Essential thrombocythemia
Homo sapiens, Enrichr library Rare Diseases GeneRIF Gene Lists

Set type: genes associated with a disease
Resource: https://www.ncbi.nlm.nih.gov/gene/about-generif

Genes (162):
PTGS1, CEBPA, ZFPM1, NFIX, PRKCE, HSPA4, FOXP1, MIR221, HDAC9, DKK3, CD34, RHOH, IFNL3, MIR146B, LOXL1, TET2, MTHFR, PRKCD, JAK2, ASXL1, MAPK9, MED23, PROC, CCL2, IQGAP1,
IL4, IL13, LDHB, F2, AHSG, CXCL8, IFNA1, ABL1, ANG, GBP2, CRP, MMP8, IL6ST, NFE2L2, SPI1, TNF, BCL2L11, NR3C1, CHEK2, PIM1, FGF2, ITGB3, CSF2, CEACAM6, LARP4,
STAT1, EPOR, BCL2L1, IL2RA, IDH2, HEMGN, PTX3, SH2B3, MYC, NFE2, WT1, PTPN6, CALB2, MIR203A, PRG2, P2RY12, ITGAM, HDAC11, EPO, HFE, ASGR1, TEK, F7, HAVCR2, IGF1,
NGFR, BRAF, ITGA2B, NOG, CDC25A, JAK1, STAT5A, LDHC, ERCC2, PTGS2, MIR143, GH1, IGH, F5, CCND1, TYK2, STAT3, GATA1, F3, SELP, SRC, LDHA, DIDO1, SOCS3, VWF,
CD177, ACE, OSM, CTNNB1, MCL1, RUNX1, IRS2, TFPI, PML, CBL, EZH2, NAMPT, IDH1, MPO, DAAM1, FLI1, MIR433, BCR, VEGFA, IL6R, SOCS1, CALR, TGFB1, PROS1, IFNG,
MIR28, MTOR, HMGA2, PDGFB, DLK1, LOX, ANGPT2, GP1BA, MIR125A, IFI27, SSBP2, ITGB2, THPO, JAK3, LGALS3, IL23A, TERT, ESR2, GAB1, CEACAM8, CD36, LCN2, CSF3R, MPL, CD40LG,
NFATC2, IL6, BAD, MS4A3, RAP1A, LOXL2, MIR490, THBS1, CHI3L1, FLT3, LGALS1, HPSE
